# Isolated focal cortical dysplasia type IIb

Organism: Homo sapiens
Source: Orphanet rare diseases and associated genes

Associated genes (3):
- MTOR (mechanistic target of rapamycin kinase): disease-causing somatic mutation(s), PMID:25799227
- TSC1 (TSC complex subunit 1): disease-causing somatic mutation(s), PMID:28215400
- TSC2 (TSC complex subunit 2): disease-causing somatic mutation(s), PMID:28215400

Identifier: ORPHA:269008
Parent terms: is a Isolated focal cortical dysplasia type II
